Gm9899
Mus musculus, miEAA, NPInter precursor

microRNAs (3):
mmu-mir-23a, mmu-mir-23b, mmu-mir-494
